Organism: Mus musculus
Source: miEAA, GO Annotations indirect mature

microRNAs (6):
mmu-miR-425-5p, mmu-miR-223-3p, mmu-miR-324-3p, mmu-miR-26a-5p, mmu-miR-181a-5p, mmu-miR-17-5p

microRNA set: clathrin adaptor complex (GO:0030131)
